immunodeficiency 131
Danio rerio, Alliance of Genome Resources disease annotations

A primary immunodeficiency disease that is characterized by low IgM, IgG, and IgA serum levels, low plasma cell counts, abnormal T-cell subsets, and early graying of hair that has material basis in heterozygous or homozygous mutation in the IRF4 gene on chromosome 6p25.

Identifier: DOID:0061125
Synonyms: IMD131
Parent terms: is a autosomal dominant disease; is a primary immunodeficiency disease; is a lung disease
Evidence codes: IEA electronic annotation

Associated genes (3):
- irf4a (interferon regulatory factor 4a): implicated via orthology, IEA based on IRF4 (Hsa)
- irf4b (interferon regulatory factor 4b): implicated via orthology, IEA based on IRF4 (Hsa)
- irf4l (interferon regulatory factor 4 like): implicated via orthology, IEA based on IRF4 (Hsa)
